Organism: Drosophila melanogaster
Source: Alliance of Genome Resources disease annotations
Evidence codes: IEA electronic annotation

Associated genes (1):
- dtn (detonator): implicated via orthology, IEA based on TMEM132E (Hsa)

Disease: autosomal recessive nonsyndromic deafness 99
An autosomal recessive nonsyndromic deafness characterized by prelingual, severe to profound sensorineural hearing loss without vestibular dysfunction that has material basis in homozygous or compound heterozygous mutation in the TMEM132E gene on chromosome 17q12.
Identifier: DOID:0111634
Synonyms: autosomal recessive deafness 99; DFNB99; HEARING LOSS, AUTOSOMAL RECESSIVE 99
Parent terms: is a autosomal recessive nonsyndromic deafness
